GO term: semicircular canal morphogenesis
Species: Sus scrofa
Database: Gene Ontology annotations
Description: The process in which the anatomical structures of the semicircular canals are generated and organized.
Identifier: GO:0048752
Synonyms: embryonic semicircular canal morphogenesis
Parent terms: is a tube morphogenesis; is a embryonic morphogenesis; part of inner ear morphogenesis; part of semicircular canal development
Child terms with annotated genes: semicircular canal formation (1)
Aspect: biological process
Evidence codes: IBA biological aspect of ancestor

Genes annotated directly (1):
- SPARC (secreted protein acidic and cysteine rich): involved in, IBA

Further genes annotated to more specific terms (1):
HOXA1
